GO term: chromatin-protein adaptor activity
Species: Candida albicans SC5314
Database: Gene Ontology annotations
Description: An adaptor activity that brings together a protein and a region of the chromatin, such as a nucleosome, to establish or maintain the chromatin localization of the protein, or the complex to which it belongs.
Identifier: GO:0140463
Synonyms: chromatin adaptor; chromatin adaptor activity; chromatin receptor; chromatin-protein adaptor; protein-chromatin adaptor activity
Parent terms: is a protein-macromolecule adaptor activity
Child terms with annotated genes: histone reader activity (5)
Aspect: molecular function
Evidence codes: IBA biological aspect of ancestor; IEA electronic annotation

Genes annotated directly (5):
- CAALFM_C208380CA (protein kinase activating protein): enables, IBA
- CAALFM_C402700WA (uncharacterized protein): enables, IBA
- HHT2 (histone): enables, IEA
- HHT21 (Hht21p): enables, IEA
- HTA1 (Hta1p): enables, IEA

Further genes annotated to more specific terms (5):
BDF1, BLM3, CAALFM_C304540CA, CGA1, PWP1
